Set: CDK18 IDG kinase ARCHS4 coexpression
Species: Homo sapiens
Database: Enrichr library ARCHS4 IDG Coexp
Set type: genes whose expression correlates most with the named gene across public RNA-seq samples
Resource: http://amp.pharm.mssm.edu/archs4

Genes (299):
ABCA2, ABR, AC255361.1, ACAP3, ADAM11, ADCY5, ADGRB2, ADGRL1, ADORA1, AGAP1, AGAP2, AGAP3, AIF1L, AIFM3, AK5, ANKRD24, APBB1, APLP1, APP, ARHGEF25, ARHGEF4, ASPHD1, ASPNAT, ATN1, ATP13A2,
ATP1A1, ATP1A2, ATP1A3, ATP1B2, ATP2B2, ATP2B3, B3GAT1, BCAS1, BCL2L2, BOK, BRSK1, BSN, BTBD2, CA11, CABP1, CADM3, CADM4, CALM3, CAMK2A, CAMK2B, CAMKK2, CAMTA2, CARNS1, CASKIN1, CELSR2,
CEND1, CEP170B, CERCAM, CERS1, CHADL, CLIP2, CLIP3, CLSTN1, CLSTN3, CNDP1, CNP, CNTNAP1, CNTNAP4, COBL, CPLX1, CPLX2, CRTC1, CRYAB, CSRP1, CTIF, DAAM2, DAB2IP, DBNDD2, DCTN1, DDN,
DIRAS2, DLG4, DNAJB2, DNAJC6, DNM1, EFHD1, ERMN, FA2H, FAIM2, FAM131B, FAM163B, FAM168A, FAM219A, FBXO2, FGF1, FMNL2, GABBR1, GABRA6, GABRD, GAS7, GDF1, GDI1, GFAP, GIT1, GJC2,
GLUL, GNAO1, GPR37, GPR37L1, GPRC5B, GRIN1, GRIN2C, GRM4, HAPLN2, HAPLN4, HCN2, HDAC11, HHATL, HIP1R, HIPK2, HPCA, HPCAL4, HSPA2, IGSF8, INF2, IQSEC2, IQSEC3, ITM2C, ITPK1, JAKMIP3,
JPH3, JPH4, KCNA2, KCNC3, KCNH3, KCNJ10, KCNJ4, KCNJ9, KCNQ2, KCNT1, KCTD2, KIAA0513, KIF1A, KIF1C, KIF5A, KIFC2, KLC2, KNDC1, LCNL1, LGI3, LGI4, LHPP, LMTK1, LMTK3, LYNX1,
MAP1A, MAP3K10, MAP4, MAP6D1, MAPK4, MAPK8IP1, MAPK8IP2, MAPK8IP3, MAPRE3, MBP, MCF2L, MINK1, MOBP, MOG, MT-ND3, MT3, MTSS2, MTURN, MYRF, NACC2, NCDN, NCS1, NDRG2, NDRG4, NFASC,
NGEF, NKX6-2, NPIPA1, NPTX1, NPTXR, NRGN, NRXN2, NXPH3, OPALIN, PACS2, PACSIN1, PAQR6, PDXP, PDZD4, PHF24, PHLDB1, PHYHIP, PI4KA, PIP5K1C, PITPNM3, PKD1, PKP4, PLEKHB1, PLEKHH1, PLEKHM2,
PLP1, PLXNB1, PLXNB3, PNMA8B, PPFIA3, PPFIA4, PPP2R2C, PRIMA1, PRKAR1B, PRKCZ, PRR18, PRRT2, PSD, PTGDS, QDPR, RAB11FIP3, RAB11FIP4, RAB3A, RAB6B, RALGDS, RAP1GAP, RAPGEF3, RAPGEF4, RAPGEF5, RASGRF1,
RIMS3, RIMS4, RP5-1187M17.10, RPH3A, RTKN, RUNDC3A, S100B, SBF1, SCAMP5, SCN1B, SCN2B, SEC14L5, SEMA3B, SEPTIN4, SEPTIN5, SEPTIN8, SH3GLB2, SLAIN1, SLC12A5, SLC17A7, SLC22A17, SLC25A23, SLC5A11, SLC6A17, SLC6A7,
SLC6A8, SLC8A2, SNAP25, SNCB, SNPH, SORT1, SOX10, SPARCL1, SPTAN1, SPTBN2, SPTBN4, SRCIN1, STMN3, STX1B, STXBP1, SV2B, SYN1, SYN2, SYNGR1, SYP, TEF, THRA, TLE5, TMEM144, TMEM151A,
TMEM151B, TMEM235, TMEM278, TMEM59L, TMEM94, TOM1L2, TP53INP2, TPCN1, TPPP, TPRN, TSC22D4, TSPAN9, TTBK1, TTYH2, TUBB4A, UNC5A, VAMP2, VSNL1, VWA1, VXN, WBP2, ZBTB47, ZC3H7B, ZCCHC24
